Organism: Homo sapiens
Source: ChEA3 tissue library, lymphatic
Content: genes co-expressed with the factor in samples of this tissue

Co-expressed genes (300):
RP11-548K23.11, ZBTB26, ZNF208, KCNG4, TBX19, PSPN, MRO, POLG2, DDI2, RBM43, CAPS2, PMP2, CPEB3, C17orf67, RAPSN, GPBP1L1, ADAM3A, RP11-216N14.7, STMN1P1, POLR2CP1, ST6GALNAC2, RP11-117N2.2, FADS6, SLC9B1, CASP14,
PDILT, TTC23L, RP11-228M15.1, RP11-472B18.1, ZNF614, ZNF419, PLEKHD1, CRIPTOP5, MEMO1P1, MPRIPP1, TBC1D3JP, DNAAF8, CTD-2561J22.3, C20orf144, YTHDC2, CTC-329H14.1, RP11-46A10.6, DTWD2, RP11-326E7.1, CBX3P1, CBX3P9, ZFYVE9P1, RP11-540D14.8, RP11-261C10.8, RP13-383K5.4,
OR14K1, KRT8P31, CSTL1, RP11-536C10.12, ZNF485, RPL26P19, TCEAL6, THRAP3P1, FABP5P11, RP11-397G5.2, RPL13AP25, FTH1P11, PUDPP2, AC068522.4, UNC93B3, LRFN1, BUD13P1, MLANA, HK2P1, MS4A6E, CTBP2P8, TGIF2-RAB5IF, PABIR3, ZDHHC8BP, VDAC1P4,
NAP1L1P2, RPL36AP48, ZNF540, NOTO, RP11-526A4.1, ZNF835, RP11-618P17.4, EFCAB13, WASF4P, ACSBG2, IGHV1OR15-3, NPM1P39, RP11-329A14.1, TUBBP2, MYL10, FTH1P10, TAMM41, PRRG2, ASB16, NPHP1, HSP90AB3P, IGKV3-7, IGHV3-62, RP11-100N21.1, RLIMP1,
NGLY1, CEP120, FTH1P12, DISP1, ATP8B5P, FAM74A4, FTH1P20, HNRNPA3P6, RP4-635A23.4, HSPBAP1, ANKUB1, RUFY2, MORN3, H2BC19P, DUSP28, ZNF770, RP11-548H18.2, CD84, ZNF721, MAB21L1, AC108868.3, SETX, TM2D1, KCTD6, TAF9BP1,
ZNF180, ALG13, SFT2D3, CTD-2647E9.1, DUSP8P5, AKAP10, CCNP, MYRIP, HAUS3, ZNF786, EIF3FP3, CH17-260O16.1, TMLHE, ZNF20, ZNF782, KDM7A, SLC15A2, GK5, TRAPPC2, PIH1D2, RASAL1, HEATR5B, USP27X, MBTD1, IGHV3-74,
ABHD17C, ZNF528, SNURF, CEP76, SSR4P1, INTS6, C2orf69, ZNF841, OGA, PPM1E, CTD-2026D20.3, CCDC162P, MED23, ARL11, DAPP1, JHY, NR2C2, RALYL, ZNF740, SIMC1, PRDM10, ADAMTS20, ZNF354C, ZNF93, IL6STP1,
KCTD18, ZNF620, PIGP, RP11-849F2.10, POLN, ARHGAP12, SLC27A1, RPL32P3, AC073052.1, FRAT1, WDR41, CLHC1, CRIPAK, CTC-493P15.2, CCT6A2P, DENND4A, ZNF773, WDR59, SLC25A53, ACTR3B, CLVS1, ZNF85, ANKRD20A19P, RNF216P1, WDSUB1,
CCDC66, PCBD2, PAQR8, MYH7B, CLCN2, ELMOD1, VNN3P, MORF4L1P1, RP11-255H23.2, PSORS1C1, SGK3, MBP, ZNF24, FPR2, ZNF829, THAP6, ZBTB40, SPP2, STAG3L4, KCNK3, KRR1P1, AC005752.10, AASDH, REV1, FBXO3,
RP11-887P2.3, IGHV2-70, ZNF182, RNPC3, KDM2B, CEP192, ACYP1, ASB14, ZNF484, CYP46A1, VPS37C, CTC-471F3.5, CATSPER2, ZNF490, FOXO1, ZMYM6, FOXJ2, NUDT17, NKTR, QTRT2, RC3H2, DNAJC24, ZNF324B, MYSM1, GPRASP3,
ZNF780B, NPY5R, ZNF681, AKAP9, OR10AE1P, AC074141.3, MED31, SYDE2, DPP8, SRR, RGPD8, CRYZL1, ATR, ZNF284, CTC-487M23.8, AGTPBP1, ATP6V0A2, ZNF776, U47924.6, ZNF14, SULT1B1, ATG2B, TAF8, PKD2L1, BBIP1,
TXNDC16, ARMH3, NAPB, RP11-564A8.8, PNPLA3, TMEM170A, EEF1A1P30, CNGA1, HEATR6, CNTN3, CCDC93, CLDN20, CHRNB1, NLRP6, PCDHB11, IMMP2L, RPL7AP10, CLIP1, UNC5C, CEP350, VRK2, KCNS1, UGT8, FARP2, AC008746.5

Transcription factor: ZNF514 (zinc finger protein 514)
